RNA-dependent ATPase activity (GO:0008186)
Drosophila melanogaster, FlyEnrichr library GO Molecular Function 2018

Set type: genes annotated to a Gene Ontology molecular function

Genes (26):
ais, bel, Brr2, CG10333, CG11403, CG8611, CG9143, CG9630, Dbp45A, Ddx56, Dhx15, Hel25E, l(2)37Cb, Mtr4, pea, Prp16, Prp5, pths, Rhau, Rs1, sip1, spn-E, Suv3, tst, Upf1,
vas
